Organism: Homo sapiens
Source: Enrichr library Rummagene transcription factors
Set type: gene sets mined from supplementary tables of open-access papers
Resource: https://rummagene.com/

Genes (89):
- GLIS3 (GLIS family zinc finger 3)
- SMARCAD1 (SNF2 related chromatin remodeling ATPase with DExD box 1)
- OR10A5 (olfactory receptor family 10 subfamily A member 5)
- PWP2 (PWP2 small subunit processome component)
- FMNL3 (formin like 3)
- SLIT3 (slit guidance ligand 3)
- DNAJB7 (DnaJ heat shock protein family (Hsp40) member B7)
- MAB21L3 (mab-21 like 3)
- ASIC2 (acid sensing ion channel subunit 2)
- VIP (vasoactive intestinal peptide)
- SPDYA (speedy/RINGO cell cycle regulator family member A)
- TRIM49D2 (tripartite motif containing 49D2)
- APOBEC4 (apolipoprotein B mRNA editing enzyme catalytic polypeptide like 4)
- SPRR1A (small proline rich protein 1A)
- ACOD1 (aconitate decarboxylase 1)
- ANKRD16 (ankyrin repeat domain 16)
- TRIM49B (tripartite motif containing 49B)
- MUL1 (mitochondrial E3 ubiquitin protein ligase 1)
- RASGRP2 (RAS guanyl releasing protein 2)
- TRIM51G (tripartite motif-containing 51G)
- SIX1 (SIX homeobox 1)
- CDCA8 (cell division cycle associated 8)
- TRIM43 (tripartite motif containing 43)
- ARHGEF2 (Rho/Rac guanine nucleotide exchange factor 2)
- RIC1 (RIC1 partner of RAB6A GEF complex)
- PCDHB8 (protocadherin beta 8)
- CEMIP (cell migration inducing hyaluronidase 1)
- BARX1 (BARX homeobox 1)
- NTN3 (netrin 3)
- HHAT (hedgehog acyltransferase)
- FGF19 (fibroblast growth factor 19)
- PLXNB2 (plexin B2)
- EMC1 (ER membrane protein complex subunit 1)
- TNFRSF4 (TNF receptor superfamily member 4)
- KLF13 (KLF transcription factor 13)
- THAP4 (THAP domain containing 4)
- ZNFX1 (zinc finger NFX1-type containing 1)
- PAX9 (paired box 9)
- ITGA7 (integrin subunit alpha 7)
- RRM2B (ribonucleotide reductase regulatory TP53 inducible subunit M2B)
- KIF2A (kinesin family member 2A)
- DSPP (dentin sialophosphoprotein)
- POLR1D (RNA polymerase I and III subunit D)
- ACTRT3 (actin related protein T3)
- FAM131A (family with sequence similarity 131 member A)
- CDH18 (cadherin 18)
- ZMAT3 (zinc finger matrin-type 3)
- KLHL29 (kelch like family member 29)
- PSAPL1 (prosaposin like 1)
- OR10A2 (olfactory receptor family 10 subfamily A member 2)
- NR1H3 (nuclear receptor subfamily 1 group H member 3)
- TRIM77 (tripartite motif containing 77)
- TRIM49 (tripartite motif containing 49)
- ADAMTSL4 (ADAMTS like 4)
- SLC22A12 (solute carrier family 22 member 12)
- TRPM8 (transient receptor potential cation channel subfamily M member 8)
- NRIP1 (nuclear receptor interacting protein 1)
- TRIM49C (tripartite motif containing 49C)
- MGAT2 (alpha-1,6-mannosyl-glycoprotein 2-beta-N-acetylglucosaminyltransferase)
- DDA1 (DET1 and DDB1 associated 1)
- SNX21 (sorting nexin family member 21)
- JUN (Jun proto-oncogene, AP-1 transcription factor subunit)
- FGF18 (fibroblast growth factor 18)
- OR3A1 (olfactory receptor family 3 subfamily A member 1)
- TRIM64 (tripartite motif containing 64)
- GTF2E2 (general transcription factor IIE subunit 2)
- SUSD2 (sushi domain containing 2)
- PCDHB13 (protocadherin beta 13)
- STARD8 (StAR related lipid transfer domain containing 8)
- TMEM115 (transmembrane protein 115)
- TMEM109 (transmembrane protein 109)
- TRIM43B (tripartite motif containing 43B)
- TRIM64B (tripartite motif containing 64B)
- TRIM64C (tripartite motif containing 64C)
- ADORA1 (adenosine A1 receptor)
- GPR6 (G protein-coupled receptor 6)
- ANP32B (acidic nuclear phosphoprotein 32 family member B)
- MSH6 (mutS homolog 6)
- ZFP3 (ZFP3 zinc finger protein)
- RFT1 (RFT1 glycolipid translocator homolog)
- ARL1 (ARF like GTPase 1)
- DNAJC14 (DnaJ heat shock protein family (Hsp40) member C14)
- TRIM51 (tripartite motif-containing 51)
- CFAP73 (cilia and flagella associated protein 73)
- BSND (barttin CLCNK type accessory subunit beta)
- MCM4 (minichromosome maintenance complex component 4)
- SPTY2D1 (SPT2 chromatin protein domain containing 1)
- TRIM49D1 (tripartite motif containing 49D1)
- NOL8 (nucleolar protein 8)

Gene list: PMC4521181-oncsis201520x8.pdf-72-MYT1L MYT1L
Study: PMC4521181
